Organism: Homo sapiens
Source: Harmonizome dataset HMDB Metabolites of Enzymes
Set type: metabolite
Association: protein-metabolite associations by manual literature curation
Measurement: association by literature curation

Genes (34):
- APOA1 (apolipoprotein A1)
- APOA4 (apolipoprotein A4)
- APOA5 (apolipoprotein A5)
- APOB (apolipoprotein B)
- APOC3 (apolipoprotein C3)
- APOE (apolipoprotein E)
- CD36 (CD36 molecule (CD36 blood group))
- CEL (carboxyl ester lipase)
- CES1 (carboxylesterase 1)
- CETP (cholesteryl ester transfer protein)
- CPT1A (carnitine palmitoyltransferase 1A)
- CPT1B (carnitine palmitoyltransferase 1B)
- CPT2 (carnitine palmitoyltransferase 2)
- DGAT1 (diacylglycerol O-acyltransferase 1)
- DGAT2 (diacylglycerol O-acyltransferase 2)
- LIPA (lipase A, lysosomal acid type)
- LIPC (lipase C, hepatic type)
- LIPE (lipase E, hormone sensitive type)
- LIPF (lipase F, gastric type)
- LIPG (lipase G, endothelial type)
- LPL (lipoprotein lipase)
- MGLL (monoglyceride lipase)
- MOGAT1 (monoacylglycerol O-acyltransferase 1)
- MOGAT2 (monoacylglycerol O-acyltransferase 2)
- MOGAT3 (monoacylglycerol O-acyltransferase 3)
- MTTP (microsomal triglyceride transfer protein)
- P4HB (prolyl 4-hydroxylase subunit beta)
- PLB1 (phospholipase B1)
- PNLIP (pancreatic lipase)
- PNLIPRP1 (pancreatic lipase related protein 1)
- PNLIPRP2 (pancreatic lipase related protein 2 (gene/pseudogene))
- PNPLA3 (patatin like domain 3, 1-acylglycerol-3-phosphate O-acyltransferase)
- PNPLA4 (patatin like domain 4, phospholipase and triacylglycerol lipase)
- SLC27A1 (solute carrier family 27 member 1)

Gene list: TG(20:3n6/18:1(9Z)/22:5(4Z,7Z,10Z,13Z,16Z))
Link: http://www.hmdb.ca/metabolites/HMDB53777
